Dream transcriptional repressor complex, rbf variant (DRM-R)
Drosophila melanogaster, FlyBase gene groups

Identifier: FBgg0001982
Parent terms: subgroup of Muvb complex groups (MUVB-C)

Members (10):
mip130, Myb, mip40, Dp, mip120, Rbf2, lin-52, Rbf, E2f2, Caf1-55
